Organism: Homo sapiens
Source: Harmonizome dataset CTD Gene-Chemical Interactions
Set type: chemical
Association: gene-chemical associations by manual literature curation
Measurement: association by literature curation

Genes (9):
- GSTA1 (glutathione S-transferase alpha 1)
- GSTA2 (glutathione S-transferase alpha 2)
- GSTA4 (glutathione S-transferase alpha 4)
- GSTM1 (glutathione S-transferase mu 1)
- GSTT1 (glutathione S-transferase theta 1)
- HFE (homeostatic iron regulator)
- PPARA (peroxisome proliferator activated receptor alpha)
- SOD2 (superoxide dismutase 2)
- TFR2 (transferrin receptor 2)

Gene set: Lipid Peroxides
Link: http://ctdbase.org/detail.go?type=chem&acc=D008054
